Organism: Mus musculus
Source: CellMarker 2.0
Tissue: Kidney
Condition: Transcription Factor Wilms Tumor 1

Marker genes (1):
- Wnt4 (WNT family member 4): experiment (PMID 32715478)

Cell type: Pretubular aggregate cell, Kidney, Transcription Factor Wilms Tumor 1
Papers: Expansion of the renal capsular stroma, ureteric bud branching defects and cryptorchidism in mice with Wilms tumor 1 gene deletion in the stromal compartment of the developing kidney. The Journal of pathology 2020 (PMID 32715478)
